Factor: ZNF148 (zinc finger protein 148)
Organism: Homo sapiens
Source: GTRD 20.06 (part 4 of 4)
Method: at least one ChIP-seq meta-cluster of the factor in the promoter, -1000 to +100 bp from the transcription start site

Bound genes, continued:
REEP6, RELB, RELL1, RELL2, RELN, RELT, REN, RENBP, REPIN1, REPS1, REPS2, RER1, RERE, RESF1, REST, RETREG2, REV1, REV3L, REXO1, REXO2, REXO4, RFESD, RFFL, RFK, RFT1,
RFWD3, RFX1, RFX2, RFX3, RFX5, RFX5-AS1, RFX7, RFXANK, RGL2, RGS12, RGS14, RGS19, RGS20, RGS3, RGS5, RGS9BP, RHAG, RHBDD1, RHBDD2, RHBDD3, RHBDF1, RHBDL1, RHCE, RHCG, RHEB,
RHOA, RHOB, RHOBTB3, RHOC, RHOG, RHOH, RHOQ, RHOT1, RHOT2, RIC1, RIC8A, RIC8B, RICTOR, RIDA, RIIAD1, RILPL1, RILPL2, RIMKLB, RIN3, RING1, RIOK2, RIOK3, RIOX2, RIPK1, RIPK2,
RIPOR1, RIPOR3, RIT1, RITA1, RLF, RLIM, RMC1, RMDN1, RMI1, RMND1, RMND5A, RMP64, RN7SKP114, RN7SKP168, RN7SKP175, RN7SKP192, RN7SKP91, RN7SL1, RN7SL2, RN7SL346P, RN7SL371P, RN7SL443P, RN7SL444P, RN7SL473P, RN7SL521P,
RN7SL525P, RN7SL672P, RN7SL688P, RN7SL698P, RN7SL774P, RN7SL96P, RNA5SP131, RNA5SP242, RNA5SP243, RNA5SP324, RNA5SP357, RNA5SP40, RNA5SP456, RNA5SP478, RNA5SP490, RNA5SP493, RNA5SP60, RNA5SP96, RNASE4, RNASEH2A, RNASEH2C, RNASEK, RNASEK-C17orf49, RNASET2, RND2,
RNF10, RNF103, RNF103-CHMP3, RNF11, RNF111, RNF112, RNF114, RNF121, RNF122, RNF123, RNF126, RNF130, RNF138, RNF14, RNF141, RNF144A, RNF145, RNF146, RNF149, RNF157, RNF166, RNF169, RNF170, RNF182, RNF183,
RNF187, RNF19A, RNF19B, RNF207, RNF214, RNF216, RNF216P1, RNF217, RNF220, RNF227, RNF24, RNF26, RNF31, RNF32, RNF32-DT, RNF34, RNF38, RNF40, RNF43, RNF44, RNF7, RNF8, RNFT1, RNFT1-DT, RNH1,
RNPEPL1, RNPS1, RNU1-108P, RNU1-19P, RNU1-8P, RNU11, RNU2-37P, RNU2-6P, RNU4-2, RNU4ATAC, RNU5A-1, RNU5B-1, RNU5D-1, RNU5E-1, RNU5E-4P, RNU5E-6P, RNU5F-1, RNU6-1160P, RNU6-1216P, RNU6-1276P, RNU6-2, RNU6-218P, RNU6-835P, RNU6-9, RNU6-92P,
RNU6-951P, RNU6ATAC19P, RNU6ATAC32P, RNU7-124P, RNU7-20P, RNU7-27P, RNVU1-14, RNVU1-15, RNVU1-18, RNVU1-19, RNVU1-2, RNVU1-21, RNVU1-23, RNVU1-26, RNVU1-27, RNVU1-28, RNVU1-6, RNY1, RNY3P11, RNY4, ROCK1, ROCK2, ROPN1L, RP9, RPA2,
RPAP3, RPF1, RPF2, RPGR, RPGRIP1L, RPH3A, RPH3AL, RPIA, RPL10A, RPL10P15, RPL11, RPL13A, RPL13P5, RPL14, RPL15, RPL17P41, RPL18, RPL18A, RPL19, RPL22, RPL22L1, RPL23, RPL23A, RPL23AP5, RPL23AP79,
RPL24, RPL26, RPL27A, RPL29P34, RPL3, RPL32, RPL34, RPL34-DT, RPL35A, RPL36, RPL38, RPL39L, RPL5, RPL5P6, RPL6, RPL7, RPL7A, RPL7AP83, RPLP0, RPLP2, RPN2, RPP30, RPP38, RPP40, RPRD1A,
RPRD1B, RPRD2, RPS10, RPS10-NUDT3, RPS12, RPS14, RPS15A, RPS17, RPS18, RPS19, RPS19BP1, RPS26, RPS27A, RPS27AP4, RPS28, RPS29, RPS2P37, RPS3, RPS3A, RPS4X, RPS4XP16, RPS5, RPS6, RPS6KA1, RPS6KA2,
RPS6KA3, RPS6KA5, RPS6KB2, RPS6KC1, RPS7, RPS8, RPS9, RPSAP31, RPTOR, RPUSD1, RPUSD2, RPUSD3, RRAGC, RRAGC-DT, RRBP1, RRM2, RRM2B, RRN3, RRP15, RRP1B, RRP36, RRP7A, RRP7BP, RRP9, RRS1,
RRS1-DT, RSBN1, RSBN1L, RSF1, RSKR, RSPH14, RSPH4A, RSRC1, RSRC2, RSRP1, RSU1, RTBDN-AS1, RTEL1, RTEL1-TNFRSF6B, RTF1, RTF2, RTKN, RTL10, RTL6, RTN2, RTN4, RTN4IP1, RTN4R, RTN4RL1, RTN4RL2,
RUBCN, RUFY1, RUMY1, RUMY2, RUMY4, RUNDC1, RUNDC3A, RUNX1T1, RUSC1, RUSC2, RUSF1, RUVBL1-AS1, RWDD1, RWDD3, RWDD3-DT, RWDD4, RXRA, RXRB, RYR3, S100A1, S100A13, S100A2, S100A6, S100PBP, S100Z,
S1PR2, S1PR5, SAAL1, SAC3D1, SACK1A, SACK1D, SACK1E, SACK1F, SACM1L, SAE1, SALL2, SAMD11, SAMD13, SAMD4B, SAMD8, SAMD9, SAMD9L, SANBR, SAP30, SAP30-DT, SAP30L, SAP30L-AS1, SAR1A, SARDH, SARM1,
SARS1, SARS2, SART1, SASS6, SAT1, SAT1-DT, SATB2, SATB2-AS1, SAV1, SAXO3, SAXO4, SAXO5, SAXO6, SAYSD1, SBF2, SBF2-AS1, SBK1, SBNO1, SBNO1-AS1, SBNO2, SCAANT1, SCAF1, SCAF11, SCAF8, SCAMP1,
SCAMP1-AS1, SCAMP4, SCAMP5, SCAND1, SCAP, SCAPER, SCARB1, SCD, SCFD2, SCG3, SCGN, SCIN, SCIRT, SCLT1, SCMH1, SCMH1-DT, SCML1, SCML2, SCN1A, SCN1B, SCN9A, SCP2, SCRIB, SCRN2, SCRN3,
SCRT1, SCTR-AS1, SCUBE3, SCYL1, SCYL2, SCYL2P1, SDAD1P1, SDC1, SDC3, SDC4, SDCCAG8, SDE2, SDF2, SDF2L1, SDF4, SDHA, SDHAF2, SDHAF3, SDHAP1, SDHAP2, SDHB, SDHC, SDHD, SDR42E1, SDSL,
SEC11A, SEC11C, SEC14L1, SEC14L2, SEC14L4, SEC14L5, SEC16A, SEC1P, SEC22C, SEC23IP, SEC24B-AS1, SEC24D, SEC31A, SEC61A2, SEC63, SECISBP2, SEL1L, SELENBP1, SELENOF, SELENOH, SELENOM, SELENOO, SELENOP, SELENOT, SELENOW,
SELPLG, SEMA3B, SEMA3F, SEMA4A, SEMA4B, SEMA4C, SEMA4G, SEMA7A, SENP1, SENP3, SENP5, SENP6, SENP7, SENP8, SEPHS1, SEPTIN1, SEPTIN11, SEPTIN2, SEPTIN5, SEPTIN6, SEPTIN7, SEPTIN7-DT, SEPTIN7P13, SEPTIN7P9, SEPTIN8,
SEPTIN9, SERF2, SERGEF, SERHL2, SERINC3, SERP1, SERPINB1, SERPINB6, SERPINH1, SERTAD2, SERTAD3, SERTAD3-AS1, SESN1, SESN3, SET, SETD2, SETD4, SETD5, SETD6, SETD9, SETDB1, SETDB2, SETMAR, SETX, SEZ6,
SEZ6L2, SF1, SF3A3, SF3B1, SF3B2, SF3B4, SF3B5, SFMBT1, SFMBT2, SFPQ, SFR1, SFSWAP, SFT2D2, SFTA2, SFXN1, SFXN2, SGCE, SGMS1, SGO2, SGPL1, SGPP1, SGSM1, SGTA, SH2B1, SH2B2,
SH2B3, SH2D2A, SH2D3C, SH2D6, SH2D7, SH3BGR, SH3BGRL, SH3BGRL2, SH3BGRL3, SH3BP5-AS1, SH3BP5L, SH3GL1, SH3GLB2, SH3KBP1, SH3PXD2B, SH3RF2, SH3TC1, SH3TC2-DT, SHANK1, SHB, SHC1, SHCBP1, SHD, SHF, SHFL,
SHH, SHISA4, SHISA5, SHKBP1, SHLD1, SHLD2, SHLD2P1, SHLD3, SHMT2, SHOC2, SHOX2, SHPRH, SIAH1, SIAH2, SIDT2, SIGLEC14, SIGLEC5, SIK2, SIK3, SIL1, SIN3A, SIN3B, SINHCAF, SIPA1L1, SIPA1L3,
SIRAL2, SIRT1, SIRT2, SIRT4, SIRT5, SIX4, SIX5, SKAP2, SKI, SKIC2, SKIDA1, SKIL, SKP1, SKP2, SLAIN2, SLBP, SLC10A3, SLC10A7, SLC11A2, SLC12A1, SLC12A2, SLC12A2-DT, SLC12A4, SLC12A5, SLC12A5-AS1,
SLC12A6, SLC12A9, SLC12A9-AS1, SLC14A1, SLC16A1, SLC16A3, SLC16A6, SLC16A9, SLC18A2-AS1, SLC19A2, SLC1A5, SLC20A1, SLC20A2, SLC22A11, SLC22A14, SLC22A23, SLC22A4, SLC22A5, SLC23A1, SLC24A1, SLC25A10, SLC25A12, SLC25A13, SLC25A14, SLC25A16,
SLC25A18, SLC25A19, SLC25A23, SLC25A25, SLC25A28, SLC25A29, SLC25A3, SLC25A35, SLC25A36, SLC25A37, SLC25A4, SLC25A40, SLC25A42, SLC25A46, SLC25A5, SLC25A5-AS1, SLC25A53, SLC25A6, SLC26A2, SLC27A1, SLC27A4, SLC28A2-AS1, SLC29A1, SLC29A2, SLC2A1-DT,
SLC2A3, SLC2A4RG, SLC30A1, SLC30A5, SLC31A1, SLC31A2, SLC33A1, SLC33A2, SLC35A1, SLC35A3, SLC35A4, SLC35A5, SLC35B2, SLC35B4, SLC35D1, SLC35E1, SLC35E2B, SLC35E4, SLC35F2, SLC35F5, SLC35G1, SLC35G2, SLC35H1, SLC36A1, SLC37A3,
SLC37A4, SLC38A1, SLC38A10, SLC38A12, SLC38A2, SLC38A4-AS1, SLC38A6, SLC38A8, SLC38A9, SLC39A1, SLC39A10, SLC39A11, SLC39A13, SLC39A14, SLC39A3, SLC39A4, SLC39A7, SLC39A8, SLC39A9, SLC3A2, SLC40A1, SLC41A1, SLC43A1, SLC44A1, SLC45A2,
SLC45A3, SLC45A4, SLC48A1, SLC49A4, SLC4A2, SLC4A5, SLC4A7, SLC4A8, SLC4A8-AS1, SLC50A1, SLC5A3, SLC66A1, SLC66A3, SLC67A1, SLC68A1, SLC6A19, SLC6A6, SLC6A8, SLC71A2, SLC71A3P, SLC7A10, SLC7A5, SLC7A5P1, SLC7A6, SLC7A7,
SLC8A2, SLC9A1, SLC9A3-OT1, SLC9A5, SLC9A6, SLC9B2, SLC9C2, SLCO1A2, SLCO4A1, SLEAR, SLF1, SLF2, SLFN13, SLFN5, SLK, SLMAP, SLTM, SLU7, SLX4, SLX4IP, SLX9, SMAD2, SMAD3, SMAD6, SMAD7,
SMAGP, SMAP1, SMAP2, SMARCA2, SMARCA4, SMARCAL1, SMARCC2, SMARCD1, SMARCD2, SMARCD3, SMC3, SMC4, SMC5, SMC6, SMCHD1, SMCO4, SMG1, SMG1P1, SMG1P3, SMG1P5, SMG6, SMG7, SMG7-AS1, SMG8, SMG9,
SMIM1, SMIM10L2A, SMIM13, SMIM14, SMIM14-DT, SMIM15, SMIM19, SMIM23, SMIM24, SMIM29, SMIM7, SMKR1, SMN2, SMNDC1, SMPD1, SMPD3, SMPD4, SMPD4BP, SMPD4P1, SMTN, SMUG1, SMURF1, SMURF2, SMYD3, SMYD4,
SNAI1, SNAI3, SNAP23, SNAP25, SNAP25-AS1, SNAP29, SNAP47, SNAPC5, SNAPIN, SNCG, SNHG1, SNHG11, SNHG16, SNHG19, SNHG25, SNHG3, SNHG32, SNHG33, SNHG7, SNHG8, SNORA24, SNORA48, SNORA50C, SNORA80D, SNORD104,
SNORD12C, SNORD15A, SNORD1A, SNORD25, SNORD26, SNORD27, SNORD35B, SNORD3J, SNORD42B, SNORD43, SNORD48, SNORD55, SNORD59A, SNORD60, SNORD84, SNORD95, SNRK, SNRNP25, SNRNP35, SNRNP70, SNRPA1, SNRPA1-DT, SNRPC, SNRPD1, SNRPD2,
SNRPG, SNTA1, SNTB2, SNU13, SNUPN, SNX1, SNX10, SNX12, SNX14, SNX15, SNX16, SNX17, SNX18, SNX19, SNX2, SNX27, SNX29, SNX3, SNX30, SNX30-DT, SNX33, SNX5, SNX8, SOCS1, SOCS2,
SOCS2-AS1, SOCS3, SOCS3-DT, SOCS4, SOCS5, SOCS6, SOCS7, SOD2, SOHLH1, SON, SORBS1, SORBS3, SORCS2, SORD, SORD2P, SORT1, SOS1, SOS2, SOWAHD, SOX12, SOX18, SOX2, SOX2-OT, SOX5, SOX6,
SP1, SP110, SP140L, SP3, SP4, SP5, SP6, SP7, SP8, SPACA3, SPACA6, SPACA9, SPAG1, SPAG16, SPAG17, SPAG4, SPAG7, SPAG8, SPAG9, SPART, SPART-AS1, SPATA1, SPATA2, SPATA20, SPATA24,
SPATA31A6, SPATA31E1, SPATA31G1, SPATA41, SPATC1L, SPATS2, SPC25, SPCS3, SPDL1, SPDYC, SPECC1, SPECC1-DT, SPECC1L, SPECC1L-ADORA2A, SPEF1, SPEF2, SPEG, SPEN, SPG21, SPHK1, SPHK2, SPIDR, SPIN1, SPIN2B, SPIN3,
SPIN4, SPINK2, SPINK4, SPINK9, SPIRE2, SPMIP4, SPMIP8, SPNS1, SPNS2, SPOCD1, SPOP, SPPL2A, SPPL3, SPRED2, SPRED3, SPRY1, SPRY2, SPRY3, SPRY4, SPRYD3, SPSB1, SPSB4, SPTA1, SPTAN1, SPTBN2,
SPTBN4, SPTSSA, SPTY2D1, SQLE, SQLE-DT, SQSTM1, SRCAP, SRCAP-AS1, SRCIN1, SRD5A3, SRD5A3-AS1, SREBF1, SREK1, SRF, SRFBP1, SRGAP2, SRGAP2B, SRGAP2C, SRGAP3, SRGN, SRI, SRP14, SRP14-DT, SRP72, SRP72P2,
SRPK1, SRPRB, SRR, SRRD, SRRM1, SRRM2, SRRM2-AS1, SRRM3, SRRM5, SRRT, SRSF1, SRSF10, SRSF11, SRSF2, SRSF4, SRSF7, SRXN1, SS18, SS18L1, SS18L2, SSBP2, SSBP4, SSC4D, SSH1, SSH2,
SSNA1, SSR1, SSR2, SSR3, SSR4P1, SSRP1, SSU72, SSU72-AS1, SSX2IP, ST13, ST20-MTHFS, ST3GAL1, ST3GAL2, ST3GAL3, ST3GAL4, ST3GAL5, ST6GAL1, ST6GALNAC1, ST6GALNAC6, ST7-AS1, ST7-OT4, ST7L, STAG1, STAG1-DT, STAG2,
STAG3, STAMBP, STAP2, STAR, STARD10, STARD3, STARD6, STARD7, STARD9, STAT1, STAT2, STAT5A, STAT5B, STAT6, STAU1, STAU2, STC2, STEAP1B-AS1, STEAP3, STEEP1, STIL, STIM1, STIM2, STIM2-AS1, STIP1,
STK10, STK11, STK17B, STK24, STK25, STK26, STK3, STK31, STK32C, STK35, STK4, STK4-DT, STK40, STKLD1, STMN1, STMN3, STMP1, STN1, STOM, STOML2, STON1, STON1-GTF2A1L, STON2, STOX1, STPG1,
STRA6, STRADB, STRIP1, STRIP2, STRN3, STRN4, STT3B, STUB1, STUB1-DT, STX10, STX16, STX16-NPEPL1, STX18, STX18-AS1, STX1A, STX1B, STX2, STX4, STX5-DT, STXBP1, STXBP3, STXBP5, STXBP5-AS1, STYK1, SUB1,
SUCLA2, SUCLA2-AS1, SUCO, SUDS3, SUFU, SUGCT, SUGP1, SUGP2, SUGT1, SUGT1-DT, SUGT1P1, SUGT1P4-STRA6LP, SUGT1P4-STRA6LP-CCDC180, SULT1A1, SULT1A2, SULT2B1, SULT4A1, SUMF2, SUMO1, SUMO2, SUMO3, SUN1, SUN2, SUPT16H, SUPT20H,
SUPT3H, SUPT4H1, SUPT5H, SURF1, SURF2, SURF4, SURF6, SUSD3, SUSD4, SUSD6, SUV39H2, SVBP, SVIP, SVOP, SWI5, SWT1, SYCN, SYCP2, SYDE2, SYF2, SYMPK, SYN1, SYNCRIP, SYNCRIPP1, SYNGAP1,
SYNGR1, SYNGR2, SYNGR3, SYNGR4, SYNJ1, SYNJ2, SYNPO, SYNPO2L, SYNRG, SYP, SYPL1, SYS1, SYS1-DBNDD2, SYT12, SYT14, SYT5, SYVN1, SZRD1, SZT2, TAB3, TACC1, TACC3, TADA1, TADA2A, TADA3,
TAF1, TAF10, TAF12, TAF15, TAF1B, TAF1C, TAF2, TAF4, TAF4B, TAF6, TAF8, TAF9, TAGLN2, TAL1, TAMALIN, TAMM41, TANC1, TANGO2, TANGO6, TANK, TAOK1, TAOK2, TAP1, TAP2, TAPBPL,
TAPT1, TAPT1-AS1, TARBP2, TARDBP, TARS1, TARS2, TAS1R1, TASOR, TASOR2, TATDN1, TATDN2, TATDN3, TAX1BP1, TAX1BP3, TBC1D10A, TBC1D13, TBC1D14, TBC1D17, TBC1D2, TBC1D20, TBC1D22B, TBC1D23, TBC1D25, TBC1D2B, TBC1D32,
TBC1D5, TBC1D8, TBC1D8-AS1, TBC1D8B, TBC1D9B, TBCB, TBCC, TBCCD1, TBCD, TBCEL, TBK1, TBKBP1, TBL1X, TBL1XR1, TBL2, TBL3, TBPL1, TBX1, TBX15, TBX18, TBX4, TBX6, TBXA2R, TBXAS1, TCAF1,
TCEA1, TCEA2, TCEA3, TCEAL9, TCEANC2, TCF12, TCF19, TCF20, TCF24, TCF25, TCF3, TCF4, TCF7, TCF7L1, TCF7L2, TCFL5, TCIRG1, TCL1B, TCOF1, TCP1, TCP11L2, TCTA, TDH, TDP2, TDRD7,
TDRG1, TDRKH, TDRKH-AS1, TEAD1, TEAD2, TEAD3, TECPR2, TECR, TEDC1, TEDC2-AS1, TEF, TEFM, Telomerase-vert, TENT2, TENT4A, TENT5A, TENT5C, TENT5C-DT, TEPSIN, TERC, TERF2, TES, TESMIN, TESPA1, TET1,
TET3, TEX10, TEX2, TEX22, TEX261, TEX28, TEX53, TEX9, TF, TFAM, TFAP2A, TFAP4, TFB2M, TFDP1, TFE3, TFEB, TFF1, TFG, TFPT, TFR2, TFRC, TGFB1, TGFB2, TGFB3, TGFBR1,
TGFBR3, TGFBRAP1, TGIF1, TGIF2, TGIF2-RAB5IF, TGILR, TGM2, THAP1, THAP11, THAP12, THAP2, THAP6, THAP7, THAP7-AS1, THAP8, THBS3, THEM6, THG1L, THOC1, THOC6, THOC7, THOP1, THRA, THRAP3, THRB,
THTPA, THUMPD2, THUMPD3-AS1, THYN1, TICAM1, TICAM2, TIFA, TIGAR, TIGD1, TIGD2, TIGD4, TIGD6, TIGD7, TIMELESS, TIMM10B, TIMM13, TIMM17A, TIMM17B, TIMM21, TIMM29, TIMM44, TIMM8B, TIMMDC1, TIMP1, TIMP2,
TIPE1, TIPIN, TJAP1, TJP1, TJP3, TK2, TKFC, TKT, TKTL1, TLCD1, TLCD2, TLCD4, TLCD4-RWDD3, TLE2, TLE4, TLE5, TLE6, TLK1, TLK2, TLN1, TLNRD1, TLR5, TM2D2, TM2D3, TM4SF19,
TM7SF2, TM7SF3, TM9SF2, TM9SF3, TM9SF4, TMA16, TMBIM1, TMBIM4, TMBIM6, TMC4, TMC6, TMC8, TMCC1, TMCC1-DT, TMCC2, TMCC3, TMCO1, TMCO6, TMED4, TMED5, TMED7, TMED7-TICAM2, TMED9, TMEM101, TMEM105,
TMEM106B, TMEM107, TMEM109, TMEM109-DT, TMEM11, TMEM11-DT, TMEM115, TMEM116, TMEM117, TMEM120A, TMEM121, TMEM126B, TMEM128, TMEM129, TMEM130, TMEM131L, TMEM132B, TMEM134, TMEM135, TMEM140, TMEM141, TMEM143, TMEM145, TMEM147, TMEM147-AS1,
TMEM14B, TMEM14B-DT, TMEM160, TMEM161B, TMEM164, TMEM165, TMEM167B, TMEM167B-DT, TMEM169, TMEM17, TMEM170A, TMEM170B, TMEM179B, TMEM181, TMEM183A, TMEM187, TMEM191A, TMEM191B, TMEM191C, TMEM198, TMEM198B, TMEM200B, TMEM201, TMEM204, TMEM208,
TMEM214, TMEM217, TMEM218, TMEM219, TMEM222, TMEM229B, TMEM231, TMEM232, TMEM234, TMEM237, TMEM242, TMEM245, TMEM248, TMEM25, TMEM250, TMEM253, TMEM255B, TMEM259, TMEM26, TMEM263, TMEM263-DT, TMEM35B, TMEM37, TMEM38A, TMEM39A,
TMEM39B, TMEM43, TMEM44, TMEM50B, TMEM51, TMEM52, TMEM59, TMEM60, TMEM62, TMEM63B, TMEM64, TMEM65, TMEM69, TMEM70, TMEM74B, TMEM82, TMEM87A, TMEM87B, TMEM8B, TMEM9, TMEM91, TMEM92, TMEM94, TMEM9B, TMIGD2,
TMLHE, TMOD1, TMOD2, TMPO, TMPOP2, TMPPE, TMPRSS4, TMSB10, TMSB4X, TMT1A, TMT1B, TMTC3, TMTC4, TMUB1, TMUB2, TMX1, TMX2, TMX2-CTNND1, TNFAIP1, TNFAIP2, TNFAIP3, TNFRSF10A-DT, TNFRSF10B, TNFRSF10B-AS1, TNFRSF12A,
TNFRSF14, TNFRSF21, TNFSF12, TNFSF12-TNFSF13, TNIK, TNIP1, TNIP2, TNK2, TNNT1, TNNT2, TNPO1, TNPO2, TNPO3, TNR, TNRC18, TNRC6A, TNRC6B, TNRC6C, TNS1, TNS2-AS1, TOB1, TOB1-AS1, TOB2, TOGARAM1, TOM1L1,
TOMM34, TOMM40, TOMM40L, TOMM6, TONSL, TOP1, TOP1MT, TOP2B, TOP3B, TOPBP1, TOR1A, TOR2A, TOR3A, TOR4A, TOX4, TP53, TP53BP1, TP53BP2, TP53I11, TP53I13, TP53I3, TP53INP2, TP53RK, TP53TG5, TP73,
TPBG, TPD52L1, TPGS1, TPGS2, TPH2, TPI1P2, TPK1, TPM1, TPM2, TPM4, TPP1, TPP2, TPPP, TPPP3, TPR, TPRA1, TPST1, TPST2, TPT1, TPTE2-AS1, TPTEP1, TPX2, TRA2A, TRA2B, TRABD,
TRABD-AS1, TRABD2B, TRADD, TRAF3, TRAF3IP2-AS1, TRAF4, TRAF5, TRAF6, TRAF7, TRAFD1, TRAJ23, TRAK1, TRAK2, TRAM1, TRAM2, TRAM2-AS1, TRAP1, TRAPPC1, TRAPPC10, TRAPPC11, TRAPPC12, TRAPPC13, TRAPPC14, TRAPPC2B, TRAPPC2L,
TRAPPC3, TRAPPC5, TRAPPC6A, TRAPPC8, TRAPPC9, TRAV12-2, TRAV39, TRDMT1, TREML2, TREX2, TRG-AS1, TRGV7, TRGV9, TRIAP1, TRIB1, TRIB2, TRIB3, TRIM11, TRIM13, TRIM15, TRIM2, TRIM23, TRIM24, TRIM25, TRIM26,
TRIM27, TRIM28, TRIM29, TRIM3, TRIM33, TRIM37, TRIM38, TRIM39, TRIM4, TRIM41, TRIM56, TRIM58, TRIM59, TRIM59-IFT80, TRIM6, TRIM6-TRIM34, TRIM62, TRIM69, TRIM7, TRIM74, TRIM8, TRIP10, TRIP12, TRIP13, TRIP6,
TRIQK, TRIR, TRIT1, TRMT1, TRMT10A, TRMT10B, TRMT10C, TRMT112, TRMT13, TRMT1L, TRMT2A, TRMT44, TRMT5, TRMT61A, TRMT61B, TRNP1, TROAP, TRPA1, TRPC1, TRPC7, TRPM4, TRPS1, TRPV2, TRRAP, TRUB2,
TSACC, TSC1, TSC2, TSC22D1, TSC22D1-AS1, TSC22D2, TSC22D3, TSC22D4, TSEN15, TSEN34, TSEN54, TSFM, TSG101, TSGA10, TSKU, TSKU-AS1, TSLIG1, TSLIG2, TSLIG3B, TSLIG3C, TSN, TSNAX, TSNAX-DISC1, TSNAX-DT, TSNAXIP1,
TSPAN1, TSPAN10, TSPAN14, TSPAN17, TSPAN18, TSPAN31, TSPAN32, TSPAN4, TSPAN7, TSPAN9, TSPEAR-AS1, TSPOAP1, TSPOAP1-AS1, TSPYL2, TSR1, TSR3, TSSC4, TSSK3, TSTD2, TTBK1, TTBK2, TTC13, TTC28, TTC28-AS1, TTC3,
TTC31, TTC32, TTC33, TTC36-AS1, TTC39A, TTC41P, TTC5, TTC6, TTC9, TTC9-DT, TTC9C, TTF1, TTF2, TTI1, TTI2, TTK, TTLL1, TTLL11, TTLL12, TTLL4, TTLL9, TTPAL, TTYH1, TTYH2, TTYH3,
TUBA1A, TUBA1B, TUBA1C, TUBA3FP, TUBB, TUBB2A, TUBB2B, TUBB3, TUBB4A, TUBB6, TUBB8, TUBGCP4, TUFM, TUFT1, TULP2, TULP4, TUT1, TUT4, TVP23B, TVP23C, TVP23C-CDRT4, TWSG1, TWSG1-DT, TXLNG, TXN,
TXN2, TXNDC11, TXNDC12, TXNDC15, TXNDC2, TXNL1, TXNL4A, TXNL4B, TXNRD1, TXNRD2, TYRO3, TYW2, TZMP1, U2AF1L4, U2AF2, U2SURP, U2SURP-AS1, U47924.2, U91328.3, UBA1, UBA2, UBA5, UBA7, UBAC1, UBAC2,
UBAC2-AS1, UBALD1, UBALD2, UBAP2, UBAP2L, UBASH3A, UBB, UBC, UBE2B, UBE2D1, UBE2D3, UBE2E1, UBE2E2, UBE2E2-DT, UBE2E3, UBE2G2, UBE2H, UBE2I, UBE2I-AS1, UBE2J2, UBE2K, UBE2L3, UBE2L5, UBE2L6, UBE2M,
UBE2N, UBE2O, UBE2Q1, UBE2Q2, UBE2Q2P1, UBE2Q2P7, UBE2R2, UBE2V1, UBE2V1P4, UBE2W, UBE2Z, UBE3A, UBE3B, UBE3C, UBE3D, UBE4B, UBFD1, UBIAD1, UBL3, UBL4A, UBL7, UBL7-DT, UBLCP1, UBN1, UBN2,
UBOX5, UBP1, UBQLN1, UBQLN1-AS1, UBQLN2, UBQLN4, UBR2, UBR3, UBR4, UBR5, UBR7, UBTF, UBXN10, UBXN10-AS1, UBXN11, UBXN2A, UBXN4, UBXN7, UCA1, UCK1, UCKL1, UCP2, UCP3, UFD1, UFD1-AS1,
UFL1, UFSP1, UFSP2, UGCG, UGP2, UHMK1, UHRF1, UIMC1, ULBP1, ULBP2, ULK1, UNC119, UNC119B, UNC13A, UNC13B, UNC13D, UNC5A, UNC5B, UNC5B-AS1, UNC80, UNG, UNK, UNKL, UNKL-AS1, UPF1,
UPF2, UPK2, UPP2, UQCC1, UQCC3, UQCC5, UQCC6, UQCR10, UQCRB, UQCRB-AS1, UQCRC2, UQCRH, URAHP, URB2, URGCP, URGCP-MRPS24, UROD, UROS, USE1, USF1, USF2, USF3, USH1C, USH1G, USP1,
USP10, USP11, USP14, USP16, USP19, USP2, USP2-AS1, USP20, USP21, USP22, USP24, USP25, USP27X, USP28, USP3, USP30, USP31, USP32, USP34, USP34-DT, USP35, USP36, USP37, USP38, USP38-DT,
USP43, USP44, USP45, USP46, USP46-DT, USP47, USP48, USP49, USP51, USP54, USP6NL, USP6NL-AS1, USP7, USP8, USP9X, USPL1, UST, UTP11, UTP15, UTP18, UTP25, UTP4, UTP6, UTS2B, UVRAG,
UVSSA, UXT-AS1, VAC14, VAMP2, VAMP3, VAMP4, VAMP7, VANGL1, VANGL2, VAPA, VAPB, VARS2, VASN, VASP, VAT1, Vault-3, VAV1, VAV2, VAX2, VCF1, VCF2, VCL, VCP, VCPIP1, VDAC1,
VDAC2, VEGFA, VEGFB, VEZT, VGF, VHL, VIL1, VILL, VIM, VIPAS39, VIRMA, VIRMA-DT, VKORC1, VKORC1L1, VLDLR, VLDLR-AS1, VMA22, VMAC, VMP1, VOPP1, VPS13A, VPS13B, VPS13B-DT, VPS13D, VPS18,
VPS25, VPS26A, VPS26B, VPS26C, VPS29, VPS33B, VPS33B-DT, VPS35L, VPS37A, VPS37B, VPS37D, VPS41, VPS45, VPS4B, VPS50, VPS51, VPS52, VPS54, VPS72, VPS8, VPS9D1, VPS9D1-AS1, VRK1, VSIG10, VSIG10L,
VSIR, VTA1, VTI1B, VTN, VTRNA1-2, VTRNA1-3, VTRNA2-1, VWA5A, VWA5B1, VWA7, VWDE, VXN, WAC, WAPL, WAPL-DT, WARS1, WAS, WASF1, WASF2, WASHC2C, WASHC2FP, WASHC4, WASHC5, WASL, WASL-DT,
WBP1, WBP2, WDCP, WDFY2, WDFY3-AS2, WDHD1, WDPCP, WDR1, WDR12, WDR13, WDR18, WDR20, WDR24, WDR25, WDR26, WDR31, WDR37, WDR38, WDR4, WDR41, WDR45B, WDR46, WDR53, WDR55, WDR59,
WDR6, WDR62, WDR73, WDR81, WDR82, WDR83, WDR83OS, WDR87, WDR90, WDR97, WDTC1, WEE1, WFIKKN1, WHAMM, WHR1, WHRN, WIPF1, WIZ, WNK1, WNK4, WNT10B, WNT9A, WNT9B, WRAP53, WRN,
WRNIP1, WSB1, WSB2, WT1, WT1-AS, WTAP, WWC2-AS1, WWC3, WWP1, WWP1-AS1, WWP2, WWTR1, XAB2, XBP1, XIAP, XIST, XKR4-AS1, XKR7, XKR9, XNDC1N, XPA, XPC, XPNPEP3, XPO1, XPO5,
XPO6, XPO7, XPOT, XRCC2, XRCC5, XRCC6, XXYLT1, XYLB, XYLT2, YAF2, YARS1, YBEY, YBX1, YES1, YIF1B, YIPF2, YIPF3, YJU2, YKT6, YME1L1, YOD1, YPEL1, YPEL2, YPEL3, YPEL3-DT,
YPEL4, YPEL5, YTHDC1, YTHDC2, YTHDF1, YTHDF2, YTHDF3, YWHAE, YWHAG, YWHAH, YWHAQ, YWHAZ, YY1, YY1AP1, Y_RNA, Z82244.2, Z93930.2, Z94721.1, Z95114.4, Z97205.2, Z98752.4, Z98884.1, Z99572.1, Z99758.1, Z99774.1,
ZACN, ZBED5, ZBED5-AS1, ZBED6, ZBED8L, ZBTB1, ZBTB10, ZBTB12, ZBTB14, ZBTB17, ZBTB18, ZBTB2, ZBTB20, ZBTB21, ZBTB25, ZBTB26, ZBTB3, ZBTB35, ZBTB37, ZBTB38, ZBTB39, ZBTB4, ZBTB40, ZBTB41, ZBTB42,
ZBTB44, ZBTB44-DT, ZBTB45, ZBTB46, ZBTB47, ZBTB48, ZBTB6, ZBTB7A, ZBTB7B, ZC2HC1A, ZC2HC1C, ZC3H10, ZC3H11A, ZC3H12A, ZC3H12C, ZC3H13, ZC3H14, ZC3H15, ZC3H18, ZC3H3, ZC3H4, ZC3H6, ZC3H7A, ZC3H8, ZC3HAV1,
ZC3HC1, ZCCHC10, ZCCHC12, ZCCHC14, ZCCHC2, ZCCHC24, ZCCHC4, ZCCHC7, ZCCHC8, ZCWPW1, ZCWPW2, ZDHHC1, ZDHHC12, ZDHHC13, ZDHHC14, ZDHHC17, ZDHHC18, ZDHHC20, ZDHHC24, ZDHHC3, ZDHHC4, ZDHHC7, ZDHHC8, ZDHHC8BP, ZDHHC9,
ZEB1, ZEB1-AS1, ZEB2, ZEB2-AS1, ZER1, ZFAND3, ZFAND3-DT, ZFAND5, ZFAND6, ZFAS1, ZFAT, ZFC3H1, ZFHX2, ZFP1, ZFP14, ZFP30, ZFP36, ZFP36L1, ZFP36L2, ZFP37, ZFP62, ZFP69B, ZFP91, ZFPL1, ZFPM1-AS1,
ZFPM2, ZFR, ZFTRAF1, ZFX, ZFX-AS1, ZFYVE1, ZFYVE16, ZFYVE19, ZFYVE21, ZFYVE26, ZFYVE28, ZFYVE9, ZGLP1, ZGPAT, ZGRF1, ZHX1, ZHX1-C8orf76, ZHX3, ZIC2, ZKSCAN1, ZKSCAN2, ZKSCAN2-DT, ZKSCAN4, ZKSCAN5, ZKSCAN8,
ZMAT1, ZMAT3, ZMAT5, ZMIZ2, ZMPSTE24, ZMYM1, ZMYM2, ZMYM3, ZMYM5, ZMYND11, ZMYND19, ZMYND8, ZNF10, ZNF101, ZNF106, ZNF107, ZNF112, ZNF121, ZNF136, ZNF138, ZNF14, ZNF140, ZNF142, ZNF146, ZNF148,
ZNF16, ZNF160, ZNF165, ZNF169, ZNF17, ZNF174, ZNF175, ZNF180, ZNF184, ZNF185, ZNF195, ZNF2, ZNF200, ZNF205, ZNF207, ZNF211, ZNF213, ZNF213-AS1, ZNF217, ZNF219, ZNF22-AS1, ZNF221, ZNF226, ZNF227, ZNF230,
ZNF230-DT, ZNF232, ZNF236, ZNF236-DT, ZNF24, ZNF25, ZNF25-DT, ZNF251, ZNF254, ZNF26, ZNF260, ZNF263, ZNF268, ZNF271P, ZNF274, ZNF276, ZNF277, ZNF280A, ZNF280B, ZNF280D, ZNF292, ZNF3, ZNF30, ZNF300, ZNF304,
ZNF311, ZNF316, ZNF318, ZNF32, ZNF322, ZNF324, ZNF324B, ZNF326, ZNF331, ZNF333, ZNF335, ZNF337, ZNF33B, ZNF341-AS1, ZNF343, ZNF347, ZNF350, ZNF354A, ZNF358, ZNF367, ZNF37BP, ZNF384, ZNF385A, ZNF391, ZNF394,
ZNF395, ZNF398, ZNF407-AS1, ZNF41, ZNF410, ZNF417, ZNF419, ZNF420, ZNF425, ZNF429, ZNF432, ZNF436-AS1, ZNF440, ZNF443, ZNF444, ZNF445, ZNF446, ZNF451, ZNF467, ZNF473-AS1, ZNF48, ZNF484, ZNF487, ZNF488, ZNF496,
ZNF500, ZNF501, ZNF503, ZNF503-AS1, ZNF503-AS2, ZNF512B, ZNF513, ZNF514, ZNF516, ZNF517, ZNF518A, ZNF518B, ZNF519, ZNF521, ZNF524, ZNF529, ZNF529-AS1, ZNF530, ZNF542P, ZNF544, ZNF547, ZNF552, ZNF555, ZNF557, ZNF558,
ZNF559, ZNF559-ZNF177, ZNF562, ZNF564, ZNF565, ZNF56P, ZNF57, ZNF572, ZNF574, ZNF575, ZNF576, ZNF579, ZNF581, ZNF585A, ZNF589, ZNF593, ZNF595, ZNF596, ZNF598, ZNF605, ZNF613, ZNF614, ZNF615, ZNF616, ZNF619,
ZNF620, ZNF622, ZNF627, ZNF638, ZNF639, ZNF641, ZNF644, ZNF649, ZNF652, ZNF652-AS1, ZNF653, ZNF664, ZNF669, ZNF672, ZNF675, ZNF680, ZNF682, ZNF684, ZNF687, ZNF687-AS1, ZNF688, ZNF689, ZNF691, ZNF691-DT, ZNF692,
ZNF692-DT, ZNF695, ZNF696, ZNF699, ZNF7, ZNF70, ZNF701, ZNF702P, ZNF706, ZNF710, ZNF717, ZNF721, ZNF74, ZNF740, ZNF746, ZNF75A, ZNF76, ZNF764, ZNF768, ZNF775, ZNF775-AS1, ZNF778, ZNF778-DT, ZNF780A, ZNF782,
ZNF784, ZNF785, ZNF786, ZNF787, ZNF789, ZNF79, ZNF799, ZNF8, ZNF8-DT, ZNF8-ERVK3-1, ZNF800, ZNF805, ZNF816, ZNF816-ZNF321P, ZNF818P, ZNF821, ZNF83, ZNF837, ZNF839, ZNF84, ZNF84-DT, ZNF841, ZNF843, ZNF844, ZNF862,
ZNF888, ZNF891, ZNFX1, ZNHIT1, ZNHIT2, ZNHIT3, ZNRF1, ZNRF2, ZNRF3, ZRANB2-DT, ZRANB3, ZSCAN12, ZSCAN21, ZSCAN22, ZSCAN26, ZSCAN29, ZSCAN30, ZSCAN31, ZSCAN32, ZSCAN5A, ZSCAN5A-AS1, ZSCAN9, ZSWIM4, ZSWIM5, ZSWIM8,
ZSWIM9, ZUP1, ZW10, ZXDC, ZYG11A, ZYG11B, ZYX, ZZEF1, ZZZ3
